Transcription factor: AT1G19210 (part 1 of 3)
Species: Arabidopsis thaliana
Database: AGRIS AtRegNet

DAP-seq targets, PMID 27203113 (5874):
HB28, AT3G13140, AT3G10810, AT2G41990, AT2G06140, AT3G47190, ASHR2, KIN11, EMB1241, AT3G24130, AT1G21790, AT1G36640, AT4G26820, AT4G22505, CAT6, AT2G44410, TRN2, NF-YC1, PUB29, AT5G22470, ZAR1, AMK2, AT4G08380, AT3G01920, AT3G51190,
GH9B10, AT1G34580, DET2, AT4G11300, AT5G15220, AT1G76960, AT4G05460, AT1G49730, CBF1, AT3G49925, LNO1, TBP1, AT5G11550, AT3G59250, AT3G50250, BLH4, GLK2, AT1G28350, ATHAL3B, HAT14, AT4G02733, AT3G52605, DIC3, ADF5, CCD8,
AT5G55893, IDD11, AT3G49000, AT5G64380, YY1, AT3G30845, AT4G37690, LCR35, SURF1, AT1G02460, RDUF2, APEM9, ABCG31, AT2G02570, AT2G14760, DLAH, BGLU18, MURE, ZF1, AT3G18180, CSLA10, AT1G30720, EXPA13, RLP45, AGP15,
AT1G65710, TPR3, RSU1, AT3G24615, DELTA-TIP, RLP16, SQP1, AT3G26130, TTL4, AT2G32240, AT1G77260, AT2G23540, ACI1, GONST2, AT3G13980, AT3G61020, AT3G14060, AT1G07280, ARR3, RKF3, AT3G07480, AT5G65300, PDE338, AT1G68340, AT1G06750,
AT1G29160, AT4G07965, OFP16, AT1G61620, AT1G24290, GATA19, AT2G01710, AT5G15070, EMB3129, AT3G53190, AT1G69140, AT3G19910, MYB117, AT1G11240, AT1G70380, AT1G48095, MAP70-1, AT1G70150, AT2G36815, AT3G26070, HSPRO2, LACS1, AT3G48120, AT5G35570, SERAT2;1,
AT1G75580, ATB' GAMMA, AT3G28295, NBP35, AT3G10190, AT5G06270, AT2G17850, GTE7, AT1G78830, AT5G47660, AT5G59330, NPQ7, AT1G50780, HVA22K, AT4G15940, MYB34, AT1G20370, AT4G12650, BBX13, CLH1, AT3G01705, AT5G47950, AT2G42240, AT4G12520, MKK10,
RCF3, AT5G03360, AT3G19100, RVE2, AT1G80280, AT3G14480, AT5G19070, AT1G56540, AT2G33205, AT4G07915, AT5G38810, AT5G44320, SNRK2.5, AT2G26455, AT2G25720, PFK2, AT3G46570, AT5G46890, AT2G44798, AT2G15345, AT1G32740, ERF8, AT5G39000, GXMT1, AT2G22345,
AT5G07490, CTL2, YUC11, AT4G39952, PFC1, FAR1, AT5G30495, AT4G24110, AT4G08540, AT3G12000, AT2G15695, AT3G58180, ATI1, emb2735, sks4, SRPK4, AT2G35880, AT4G39745, AT5G52130, AT1G05790, AT1G65690, AT1G24480, AT1G70750, AT5G36210, AT1G76070,
AT1G72580, AT3G52690, HTB2, BRI1, AT5G20885, AT3G25210, AT1G14518, RHC2A, AT2G38152, AT3G29786, AAO2, IMPA-7, AT1G68580, AT2G15810, AT5G09800, AT4G09340, MDHAR, AT2G39530, PAP8, AT1G72600, AT3G29510, RGF1, ARI10, AT3G13510, AtCaN2,
LBD20, GPRI1, AT3G14510, AT1G24560, AT5G03900, AT4G26480, LBD13, SK19, CORI3, AAP1, YUC7, AT2G41130, AT1G75970, PLAT1, AT1G14330, AGO6, AT4G09587, IAA5, BETA-VPE, AT2G25200, AT2G35920, AT1G55240, AT4G25370, AT1G10900, NS1,
AT1G16220, AT1G18560, AT3G16750, LYM1, AT1G72240, AT3G02060, XTH15, AT4G35730, AT5G61835, AT5G66220, AT3G57010, AT1G33811, PATL1, AT2G36145, CLE14, AT5G48360, OCT5, BSK7, AT3G57780, RH36, AT5G03030, AT5G11000, AT5G49200, AT2G01610, AT5G42570,
AT4G37530, AT5G02970, AT1G48650, SLAH1, PSBR, AT5G35926, CYP71B2, NHL2, AT5G48470, AT2G18620, CLC2, SDH4, AT2G16980, FOLT1, ENODL16, STS, AT4G22020, AT3G27900, GLT1, NAC093, AT2G31460, AT4G15990, AT3G19430, AT2G42560, AT3G19895,
AT5G18970, AGL77, AT5G07670, AT5G53440, AT5G64572, AT1G02550, AT1G48750, AT5G06360, PME1, MYB101, GRP2, AT1G27050, YUC3, PHB3, AT3G49060, AT2G36571, AT3G58820, ACA10, PTB1, AT1G54740, AT3G07340, CYP89A7, AT4G13100, PRL1, RAP2.7,
CUC3, AT1G76970, AT1G60010, AT5G02640, FRS5, AT5G13917, AT3G15680, HAT1, AT5G37440, PRA1.G1, AT3G48550, AT4G01650, IQD22, AT1G75960, AT3G13740, AT5G56900, AT2G20635, NADK1, AT1G36795, AFP2, AT3G61300, AT1G47530, MSH3, AT5G45700, NUDT5,
TT5, AT5G09820, NIT4, AT1G26240, WRKY70, AT3G53990, AT1G34160, Tudor1, AT4G38552, AT3G50620, AT5G41850, AT4G38120, AT3G36659, GSTU13, AT2G47390, ATBFRUCT1, AT3G57830, AT4G29700, AT1G74055, SIEL, AT4G37280, PHT1;5, AT2G29970, AT3G32465, CLE13,
WRKY58, AT1G27640, AT3G01142, SCR, AT3G08840, AT5G04680, AT5G46120, AT1G47380, PRA1.B3, COL4, AT5G02330, ACBP2, AGL79, AT1G06020, RBCS1A, CARAB-AK-LYS, APE2, RR10, MYB22, AT5G47550, AT3G06070, AT4G14135, MEE50, AT4G31830, AT5G21110,
AT5G02160, AT3G27140, CPL3, AT3G19320, TPPG, AAE7, PP2-B11, PIN7, LCR48, APRR4, AT5G58410, AT2G18162, AT1G71170, AT1G71780, AT5G49920, MAPKKK17, AT3G44280, AT5G43660, AGP4, ALC, AT1G57610, AT4G33640, RABA1e, AT2G16290, FRO2,
AGO2, AT5G15060, AT5G24600, AT3G06440, AT2G43018, NAC097, EMB25, AT2G45720, AT4G00890, AT3G49230, AT4G20310, AT5G11650, AT1G26090, AT2G32070, SFC, ckl12, OCT6, AT3G04640, AT1G45163, BGAL9, AT1G04000, HXK3, AT2G12540, GRF6, CXE17,
HTA12, CRR7, OFP12, AT5G14280, AT4G14980, AT3G28040, 5PTASE11, EMB3123, AT4G01810, GT72B1, ORP1C, CYP707A2, AT2G39270, AT2G17670, AACT1, AT2G45940, AT1G35780, AT1G01990, GAD2, AT3G18215, CEV1, HAM2, AT1G30780, ASP2, EULS3,
VTE5, MEE44, AT4G38900, WRKY30, AT1G04778, AT1G35200, AT1G77200, GCP1, AT2G45590, VGD1, AT5G16550, PDIL1-5, GA2OX4, AGP6, AT1G79060, AT2G28120, AT4G01270, AT2G22790, AT3G16940, MYB12, AT5G56990, AT5G48460, AT5G42070, ABI2, AT1G33590,
AT4G22320, ENODL14, MYB77, UGT71B5, LBD38, CYP81D1, AT3G21781, AT2G18590, AT5G59740, CLC-F, AT2G03950, AT3G05250, Phox1, WOX11, AT3G12460, AIF1, GT2, EMB2788, NTMC2T5.2, AT1G08870, AT4G04940, AT1G77932, AT4G19720, AT1G29660, SPA2,
AT3G52710, AT3G02242, MLO3, 4CL2, GGPS2, GH9B8, RRTF1, PLC5, AT3G50685, PSBP-1, AT1G21770, AT5G19440, DES1, PIS2, UNE7, AT5G23100, AT3G19690, ACS12, LOX3, WNK8, AT2G37370, MAN2, CSLE1, HDA6, DRT102,
AT1G63040, HDA7, YUC8, AT1G29195, AT1G01350, RXW8, UCC2, AT2G32600, MRD1, AGP5, AT3G20015, AT3G12440, AT4G25672, AT5G61350, AT1G34150, WES1, AT5G52280, AT3G09032, AT3G55700, AT3G22810, TIC110, AT5G06210, AT2G20080, BAT1, GAPC1,
AT3G16370, SS2, MAG2, MIR166g, YUC1, AT2G32710, AT1G61850, MS3, GSTL2, AT2G01410, AT3G28155, DDF1, AT2G36320, AT2G25740, NGA3, UGE2, AT2G32415, AT3G47200, RTL2, AT5G66240, EMB1789, AT1G75090, AT2G35540, AT1G16550, GATA29,
NDL3, RABA5E, AT5G57123, EIR1, CYP71B21, AT5G04250, PIP2;5, AT4G25835, AT1G34405, CRF2, PLDALPHA1, AT1G36150, AT3G12981, AT4G33905, FRI, AT4G00300, AT3G21290, AT1G53625, AT4G22545, CCP2, CBSX5, AT1G12470, KCS20, RSL1, AT1G19835,
AT5G01050, UGT71C1, KIWI, KT2, AT1G53550, ATLIG4, PSY1, AT4G19800, ARPN, AT4G13860, AT2G33680, AT1G62240, MAT3, AT4G14300, ACD1, AT1G63550, AT4G15450, AT4G13630, AT1G33100, SYP61, AT5G67411, IAR4, AT3G01730, AGP10, AT1G49580,
AT5G17040, AT1G25422, AT1G27990, PTR6, AT5G23170, AT1G77680, FACT, AT5G65220, AT1G23880, AT5G25422, LARP1a, AT3G25573, AT1G53560, AGP31, AT1G71866, AT1G49260, DJ1B, HB17, AT3G15470, AT5G67020, EMB976, AT1G37603, AT2G23321, BUBR1, AT5G01790,
AT5G11700, AT1G15830, AT3G60965, AT1G33925, AT4G04190, KCO2, AT2G22600, GAUT10, AT2G40200, AT4G29240, AT2G20330, RCAR1, TEL1, AT1G49990, AT2G42920, AT5G49280, AT5G66310, CHLM, AT4G32670, AT1G05270, AT5G41190, AT3G04040, AT1G20770, AT5G15010, AT2G34670,
AT2G22180, NAC010, PERK8, GDU1, HEC2, AT4G31470, AT1G20360, BRXL1, NRT2.3, PMAT1, SIP1A, AT4G29780, AT3G25030, AT2G42080, MP, AT1G22480, AT1G72620, iqd32, ENT4, CESA5, AT4G08850, AT1G74910, AT5G28300, AT5G63120, AT2G32550,
AT4G35985, AT2G25697, PRA1.B6, PSAE-1, AT2G23390, RPL, EDA18, ABCG40, SAUR9, GAF1, AT1G65950, AT1G21010, SIAR1, ALIS5, AT2G35090, AT2G24420, AT5G55100, AT5G48730, ATERDJ3A, AT1G75860, AT5G15750, IRX14-L, AT4G33960, AT1G79540, AT5G19090,
scpl39, AT5G54100, AT1G21560, sks13, AtATG18a, HCF152, PK1B, PXY, HMGA, LUP2, AT3G31314, AT1G15060, HD1, MYB95, RTM1, NGA2, AT1G72530, AT2G32050, UPS2, AT1G67420, AT3G13310, CCR1, AT4G36960, AT4G01985, LRX1,
AT3G12450, PYL7, CAT7, H2AXA, AT1G48170, AT5G19960, RP1, PARC6, AT2G36695, AT4G26540, AT3G27965, AT4G33180, AT2G05632, XTH18, AT4G29735, TRX5, CRF1, AT5G62280, AT3G26782, IBH1, UMAMIT46, AT4G33420, GSL05, AT3G49370, AT1G30730,
RTFL9, AT1G04660, AT1G56020, AT3G01430, AT4G30460, AT5G61660, XTH6, AT3G56160, AT2G36130, AT3G23370, AT1G73090, GRP20, WRKY61, AT4G14730, GolS3, AT3G43175, AT3G17640, AT2G10611, AT3G47836, AT2G14520, AT3G27640, ASF1B, AT3G16840, PRK6, PIN6,
AT5G63960, AT1G27100, TOC75-III, RIP4, AT1G65230, AT1G16500, AT1G10400, EMB506, AT4G00005, AT4G31110, GGT2, XIA, BPC6, AT5G28040, AT5G39560, AT2G21480, AT3G18360, BMY3, AT2G12930, AT5G56100, TIC55-II, AT5G51440, AT3G13594, AT4G30390, LTP2,
AT5G26680, PRA1.B1, AT2G20465, AT3G61790, AT4G01140, MCM9, AT3G05560, AT1G43810, AT1G68470, AT5G34930, AT3G01325, AT5G08360, AT1G20910, AT5G47050, AT1G35435, AT3G42726, AT5G42430, AT3G56600, GEK1, AT5G38710, MYB0, PA200, AT4G38932, NF-YC13, AAC1,
AT1G70990, AT3G29618, SWI1, cPT6, AT4G28410, AT2G16360, RIC6, ABCB15, AT1G12180, PAL2, AT5G62730, AT4G15120, EDA25, PAL4, PERK13, AT1G19880, AT5G14230, LOV1, AT4G10730, TCP2, PYL2, AT2G40720, scpl23, KT5, AT2G26520,
AT1G13930, LAZ1, WRKY20, TET3, AT1G78850, PGIP2, sks10, XRCC2, AT5G23665, AT3G60080, AT1G76878, AT1G62010, AT1G78020, AT4G07820, AT1G35516, AT1G29470, AT1G61710, AT1G14780, AT5G42720, AT4G26370, AT4G11290, AT1G56630, AT1G55265, SUE4, CYP718,
GAPB, AT5G20550, HB18, AT3G20820, AT3G24070, EMB2770, AT1G17744, AT3G19970, VIP1, AT2G20970, AT5G64395, UGT84A2, ATL1F, AT1G19660, AT3G39935, AT1G03103, PDIL1-6, AT3G13350, AT3G23940, AT3G24240, PAP22, AT5G40348, AT4G16915, AT1G63830, AT4G21903,
AT3G58640, TIP4;1, AT5G37450, AT3G03890, SERAT1;1, GAE1, AT5G11900, FBS3, AT4G13918, SYN1, AT3G15220, AT3G26110, NRT1.1, AT4G11040, PEI1, PHT4;1, AT1G62450, AT3G51370, AT4G05470, CAO, AT2G36220, ATG18G, GK-1, ERF12, AT3G01085,
sks15, PEX6, AT3G17130, CESA2, AMT1;3, AT1G62330, TAP38, AT4G25030, AT5G37550, AT4G25670, AT5G15581, AT1G80130, AT5G57200, AT4G16630, AT1G77885, AT2G24110, OPR2, AT1G31710, AT2G36030, AT3G50580, FH6, AT3G25060, MUR4, OXA1, ATPMEPCRC,
PMR5, BXL2, AT3G52470, AT5G38310, SPC98, AT2G05590, AT3G13229, AT5G47060, CRK32, AT5G44005, LBD18, EBF2, SBT1.3, CRR42, UGT87A2, AT1G25370, AT1G73180, AT3G21380, IRX12, MAPKKK19, AT1G70640, TAA1, GATA26, AT3G17540, AT1G08270,
CB5-E, AT1G70944, MCM6, AT5G49215, CRK31, AAP2, AT3G11450, AT1G36095, AT3G13760, AT5G04390, AT1G11560, AT5G26790, AT2G27260, AT3G12370, AT1G51130, PME38, bZIP58, MYB92, AT5G35810, SAMBA, CAX7, UMAMIT20, CIPK18, LTI65, AT3G27250,
AT3G04890, AT3G54000, SMT2, AT5G66770, AT1G54260, AT3G54925, AT1G33670, BZIP61, BGLU33, AT2G28625, AT5G44310, AT1G76370, LHCB2.2, MTHFR2, BXL3, AT5G09890, CIPK7, AT2G20110, AT4G36945, AT3G53830, CRR3, AT1G73750, AT4G04175, GRP7, MBF1A,
AT1G71530, CAX1, AT5G60615, AT2G39795, AT1G73602, AT4G13505, AT5G25930, ROPGEF4, CWINV5, AT5G60800, PRS, AT2G37310, HVA22D, CMPG2, MEE23, MAP70-2, NAC023, PUP14, AT1G72090, ERD10, AT5G13780, AT1G72140, AT1G02540, AT5G11620, PLP9,
AT5G03795, AT5G44230, iPGAM1, PA2, THAS1, AT1G50450, PIP2B, AT2G02023, AT2G07200, CHR5, AT4G28300, AT2G03850, MYB97, AT4G07950, AT2G45290, PLL5, DRT112, AT4G01280, TYRDC, MTM1, VHA-A, AT2G37840, DRP4B, PRS3, RLP51,
NDL1, AT4G09090, AT1G10580, AT3G05100, AT3G30390, G3Pp1, AT5G59250, AT4G08867, AT5G48480, AT4G12360, MYB42, AT5G58784, AT2G16010, AGP9, AT1G30475, AT1G21738, FH4, AT4G16140, WAVH2, AT1G52330, NLP7, FIB2, RLT2, GLOX1, ERD15,
ATPMEPCRD, AT2G03260, MOT2, MYB120, PUB25, ESR1, VSR1, HA7, AT5G24165, BSK3, GT18, AT5G20790, RHD1, AT5G15660, TAG1, RALFL34, AT1G32860, AT3G49820, AT1G14230, KNAT4, RECQ4A, AT5G13560, AT4G12790, AT5G56260, cwINV4,
AT5G04160, BLH2, PLC8, AT3G12760, AT5G55600, AT2G21195, AT2G17940, AT3G10610, RMA3, AT1G56730, AT5G41920, AT3G57990, AT2G48080, AT5G28470, ERS2, AT1G75710, AT5G06110, AT3G59860, AT3G14330, AT3G03920, PYL6, AT1G02350, NBR1, ACLA-1, AT1G15140,
ORA47, AT4G38690, ATMRK1, AT3G29300, RGL1, AT5G49180, AT3G22920, AT3G09430, AT5G66500, AT5G58020, AT1G80120, AT1G25530, AT3G53370, AT1G51440, SULTR1;2, AT4G06750, SCAR2, AT1G74470, CUL4, CYP84A4, SULTR3;2, AT3G56730, PLA-I{beta]2, AT2G36632, ERF13,
AT2G22460, TT4, EDA5, AT4G29610, GPAT2, AT4G01670, AGD6, IRE1A, XXT3, AT1G73240, SLY1, AT2G20670, AT5G43190, ATHB13, TBL41, SAUR21, GAMT2, AT3G29776, AT3G11930, MIR399b, AT2G10330, AT4G06526, AT2G40230, AT5G38610, AT5G33382,
AT2G12650, AT3G08740, PUB19, NAP7, NIR1, CLPS5, GRP2B, IAA10, GPX2, PERK2, AT1G60060, AT4G36970, AT1G24110, AT1G04930, AT5G62065, AT5G20370, AT5G50830, WUS, AT1G62981, AT3G13845, AT1G53610, AT1G72210, NRT2.6, AT1G26160, AT4G12230,
AT1G49840, GATA12, AT5G17360, C4H, EDA41, AT3G54366, AT2G16940, AT3G16670, AT2G20550, AT1G21670, AT4G04925, PRMT10, FBS1, MEMB12, AT2G25430, AT1G62780, DPBF2, CKX2, AT3G06470, HAT22, LAC16, HON4, AT1G18180, AT5G38990, Tic22-IV,
ESC, AT4G10270, KCS2, GGH1, AT1G68400, ABCB13, AT1G64295, PER64, AT2G19250, ZW2, XXT5, EMB1270, AT4G22290, VLN3, ZAT6, GDU2, AT4G13370, AT1G79740, AT5G10410, MPK6, AT2G04150, AT4G38401, NTRC, UNE9, LSF1,
AT5G17780, SYCO ARATH, NCED5, AT3G44798, AT5G63820, ADK1, WIP3, AT2G42220, STP14, AT5G23575, AT5G42250, AT3G44205, AT5G49350, GATA7, LTA2, ROT3, AT5G21940, CRF4, AT4G18000, AT5G56590, SRS7, NIMIN-2, TPR7, SIP4, BSK10,
AT4G25410, AT5G51000, AT5G19110, AT1G71730, MTO1, RBE, TBL43, AT2G13440, AT1G08165, AT2G44260, AT5G13380, AT3G05470, AT1G78620, AT4G37820, FRS8, FRS3, PP2-A2, AT5G14850, AT1G76510, BGAL14, AT3G27220, TIP, SAG29, RR20, AT1G62790,
TBL23, PHO1, AT1G78190, AT5G53144, CK1, AT4G22460, NEK2, AT2G38680, AT5G19100, AT5G41450, AT4G18425, AT1G01471, AT1G30130, AT4G33230, AT1G52510, AT5G51470, AT5G33533, AT4G22760, PUB39, AT3G02740, AT2G45710, AT3G06310, AT2G23780, AT3G02910, AT3G50835,
GGPS6, AT2G28440, AT3G26950, AT1G21525, AT3G18535, AT5G14030, AT1G15840, TOM20-4, SPL8, AT1G19170, AT2G36570, AT4G11430, HWI1, AT2G43580, AT1G77280, AT1G63980, AT5G65660, MOS6, AT2G38730, ATLP-1, AT3G22415, HIPP27, AT1G64250, EC1.4, PPC2,
ABCG34, AT3G03420, RXF26, LSH7, LAC12, AT5G65880, AVA-P2, AT3G19020, AT5G60840, CSLG3, AT5G57100, AZG1, AT1G18440, NodGS, PTR1, TSF, AT1G78040, AT2G42990, AT1G64450, AT1G71180, AT4G10390, AT4G34480, AT1G01390, AT1G14686, AT3G42950,
AT4G01410, AT4G39580, AT4G28180, CCR4, AT1G64500, AT5G01280, ATL9, AT5G16130, HAM3, AT2G34250, AT5G06700, GSTF9, AT3G10020, AT1G66800, AT2G41820, AT2G37200, CYP96A9, FU, AT1G21680, AT1G75160, AT2G12680, CPK20, GR-RBP6, CEST, SBE2.1,
AT2G41160, AT1G16650, MCT2, AT1G14470, AT2G36430, GIS2, CYP706A4, AT4G22240, AT2G44380, U2AF35B, DAD1, AT3G45420, AT1G65486, OZF2, B120, AT4G03830, CYP91A2, RAP2.12, CDC48, AT5G11990, HMA3, AT5G04690, AT1G64470, AT4G30040, AGP30,
AIRP2, DEAR3, AT5G35631, AT2G30830, HSK, RAP2.10, SLP1, AT4G25920, MMH-1, AT3G04930, AT2G30320, AT3G08670, AT1G53350, AT1G23610, LHCA2, PLA-I{gamma}1, AT1G26800, AT2G37585, EXL4, AtCDC48B, AT5G08240, AT1G80610, ZIP11, BETA-OHASE 1, RWA2,
NTL, AT3G50160, AT4G24780, AT5G04310, AT3G44710, AT4G11911, CLF, FBA2, PYL4, AT5G38600, SEH, ESE2, PETE1, AT1G65870, UMAMIT2, GPAT6, AT2G26110, AT1G49475, PCL1, RST1, AT4G16450, FBH4, AT3G09630, AT3G29075, CYCD3;3,
AT5G27470, AT1G14090, chx28, APL, FBL17, AT5G01595, PREP2, CSTF77, AT2G05580, LUL3, AT1G71520, AT4G36510, AT5G41500, AT3G62000, TLP9, AT1G54520, AT4G00525, AT3G07270, AT1G13350, TRM22, GIS, PP2-A14, NAT12, AT2G03380, FTRA1,
AT1G48430, AT5G44540, MEE59, AT3G51870, GAMMA-VPE, AT1G18360, AT1G72500, AT1G20230, AT4G22217, AT5G21100, AT5G23520, SLP2, AT4G37700, AT2G42550, AT4G32870, PRP39, ROXY1, AT3G07320, ABCC12, AT3G19274, PHT4;3, NPQ1, AT3G19550, AT5G14011, AT5G40620,
AT1G66870, AT1G12810, AT3G53910, AT1G61080, AT3G30852, AT2G27290, RR2, ATRBP45C, TPPB, GRP23, GXM2, AT1G02813, AT2G33430, AT5G45920, PGI1, AT3G04600, AT1G14960, AT1G21500, AT2G45670, AT1G17270, AT3G50320, HDA9, AT3G59640, RP2, AT1G25320,
AT1G05577, AT1G32650, AT5G40310, NAC077, AT4G33900, AHL19, AT4G16750, AT5G40320, AT4G21950, AT1G29670, CYP706A6, AT4G24370, CPN20, AT2G44390, AT1G42460, AT2G15840, AT4G12980, AT3G06610, AT4G03620, AT5G35805, AT4G14090, AT3G43830, AT1G22230, AT5G41710, BBX30,
SIM, AT2G44830, AT2G06540, HB26, AT3G10986, AT1G13970, AT3G15480, AT1G58122, AT3G03270, AT5G20190, AT4G20190, AT4G14990, RABA1i, AT4G11020, AT5G34835, NAC073, AT5G03980, CYP82G1, AGF1, NTRA, TINY2, PUP10, AT3G11060, HMG1, AT4G18282,
EDA4, KEG, AT2G22426, AT2G32020, AT1G03910, AT2G42150, AT4G00893, AT4G21880, LBD11, AT1G09580, AT3G20790, NET4A, RHL1, AT5G45630, AT5G04235, AT3G46720, AT4G29640, AT1G76360, AT4G11810, AT2G30230, AT4G28460, AT3G15357, BSK2, AT1G09157, NTMC2T5.1,
AT2G01070, SPT, NATA1, AT4G20030, AT5G64855, ERF4, AT1G10880, AT5G27606, BAM5, AT5G43590, AT5G57370, AT2G39805, AT5G58090, AT2G18340, GAUT9, AT4G08878, AT4G24060, RHL41, AT4G36370, PSD3, AT5G02450, AT1G04140, AT5G02870, AT4G05260, CLC-A,
AT5G07400, OMR1, CYP72A15, NAC062, AT2G44630, AT2G42900, NRT2.5, TPPF, AT1G68440, AT3G50340, PIN3, AT1G11230, AT3G13880, AT5G55360, ARI8, AT5G24820, BON2, IPP2, TLP11, AT3G44610, AT1G80745, AT1G32630, BAG1, AT4G29790, AT5G22970,
ASPGB1, ACS9, AT2G04360, AT3G21215, AT59, AT3G16330, DSEL, AT1G76140, AT2G25130, AT1G09750, LSH4, AT5G66580, NAC2, NCED3, AT5G40140, AT3G54510, SNRK2.3, AT4G03965, HB34, PSBY, AT5G34868, AT2G47970, AT1G56210, AT1G33020, AT1G52800,
AT4G14280, AT5G54720, AT4G01535, AT1G44760, AT5G16990, AT5G54630, COBL7, AT5G44574, PP2-A4, AT1G02070, SUC5, AT4G22380, EXL7, AT4G20830, AT3G02030, Tudor2, AT5G59170, INP1, AT2G18980, MGT1, alpha-ADR, AT2G25250, AT1G25400, PRA1.E, AT5G20160,
CYP77A6, AT1G12250, AT2G22802, SPL15, UGT75B1, AT5G48060, OEP16-1, HB16, RD19, AT5G46730, AT3G11180, AT3G45965, AT2G07070, AT1G14580, AT2G23120, CYP81F2, AT2G33830, AT1G15710, CYP71A21, AT1G55090, ACT1, AT3G15250, AT5G52430, AT1G77730, IREG3,
AT1G77340, AT5G62760, AT5G59450, SUT4, ANL2, AT2G24240, UGP1, AGO10, AT2G10480, LEJ2, LGO, AT3G42660, AT4G07990, AT3G54930, PIL5, AT1G55000, AT4G37520, UBP17, U11/U12-31K, BGAL3, AT5G42470, YUC6, AT4G19370, CMT2, AT1G31163,
LHT2, RRP41L, AT1G31840, AT1G52905, AT1G54290, BPC5, UGT78D2, FBX2, GATL3, AT1G58040, AtHB23, AT4G19390, UBP12, AT1G75640, AT4G24820, CKX3, FRO1, SYP31, AT4G14100, LINC2, PHYB, CYP702A3, AT3G53950, SLD2, RPL18,
AT1G04030, AT4G32530, RABA6a, CHX6A, FRS2, ERF110, AT1G19690, CDKC;1, AT3G05260, AT2G37880, AT1G22110, AT4G35655, AT2G37110, AT2G24545, AT3G17998, AT3G07890, AT2G16140, AT5G48560, AT5G35930, MAN5, TFIIS, AT2G40560, WRKY48, AT4G32090, AT4G32600,
AT3G09690, AT1G20970, AT5G51490, AT4G10955, AT5G35660, AT3G61200, AT5G12000, DL1D, SOS2, AT2G13110, CIPK5, AT5G43020, AT5G44350, AT3G44091, AT1G11280, AT1G24130, CML30, LHCB2.1, AT3G55720, AT5G59230, AT3G13672, AT2G28270, AT4G29110, AT5G61990, AT1G68570,
AT3G16280, AT3G32040, ADF6, AT3G09440, FLA8, HMGB6, AGL96, AT4G36808, TCP14, AMR1, NAGS1, AT5G66440, HA2, TFL2, FCLY, HSD6, AT1G55220, AT5G12950, AT5G40460, AT1G06002, AT2G34990, PNP-A, PLC9, AT1G35830, MPL1,
NAC038, AGT, AT2G43140, XW6, AT3G33055, BPC3, AAE3, AT1G64140, AT1G48590, HINT 2, AGL19, RKL1, AT3G57620, MIM, AT3G22970, GPX5, AFH1, AT5G39220, AT1G15870, AT4G21060, AT2G19340, CLE8, XTH32, GCR1, AT5G14160
